# IL1R2

Organism: Homo sapiens
Source: Enrichr library BioPlex 2017
Set type: proteins that physically interact with the named protein or belong to its complex
Resource: http://bioplex.hms.harvard.edu/

Genes (38):
- AARS2 (alanyl-tRNA synthetase 2, mitochondrial)
- ATL2 (atlastin GTPase 2)
- ATP2B2 (ATPase plasma membrane Ca2+ transporting 2)
- CCDC51 (coiled-coil domain containing 51)
- CIP2A (cellular inhibitor of PP2A)
- CISD2 (CDGSH iron sulfur domain 2)
- DNM3 (dynamin 3)
- DSTYK (dual serine/threonine and tyrosine protein kinase)
- EXOC1 (exocyst complex component 1)
- EXOC2 (exocyst complex component 2)
- EXOC3 (exocyst complex component 3)
- EXOC4 (exocyst complex component 4)
- EXOC5 (exocyst complex component 5)
- EXOC6 (exocyst complex component 6)
- EXOC6B (exocyst complex component 6B)
- EXOC7 (exocyst complex component 7)
- EXOC8 (exocyst complex component 8)
- GNPAT (glyceronephosphate O-acyltransferase)
- LOC100510688
- LONP2 (lon peptidase 2, peroxisomal)
- LRRC1 (leucine rich repeat containing 1)
- MYADM (myeloid associated differentiation marker)
- NDUFA12 (NADH:ubiquinone oxidoreductase subunit A12)
- NDUFS4 (NADH:ubiquinone oxidoreductase subunit S4)
- NLRX1 (NLR family member X1)
- NUDT16 (nudix hydrolase 16)
- OCRL (OCRL inositol polyphosphate-5-phosphatase)
- ORC4 (origin recognition complex subunit 4)
- PRORP (protein only RNase P catalytic subunit)
- QSOX1 (quiescin sulfhydryl oxidase 1)
- RHOBTB3 (Rho related BTB domain containing 3)
- RSPRY1 (ring finger and SPRY domain containing 1)
- SCRIB (scribble planar cell polarity protein)
- SEZ6L2 (seizure related 6 homolog like 2)
- SLC30A5 (solute carrier family 30 member 5)
- TBCD (tubulin folding cofactor D)
- TRMU (tRNA mitochondrial 2-thiouridylase)
- ZNG1C (Zn regulated GTPase metalloprotein activator 1C)
